Gene list: Primary somatosensory area, upper limb, layer 6a
Species: Mus musculus (genes given as human orthologs)
Database: Harmonizome dataset Allen Brain Atlas Adult Mouse Brain Tissue Gene Expression Profiles
Set type: tissue
Association: gene-tissue associations by differential expression of gene across tissues
Measurement: gene expression by in situ hybridization

High expression (482):
AMDHD1, PDCD1, TNFRSF8, PIP4K2A, FAM47A, GAPDH, SNAP25, ATP2B2, SAMM50, RNF8, SLC10A2, C8G, IL17RA, NUDT3, POLR2G, LY6E, MLLT3, SLC34A3, UGT2B7, SCN1B, PCNX2, EXOC3L4, KIF20A, SLC24A2, GABRG2,
TAMM41, OR56A3, PTER, E2F8, TMEM220, SLC26A1, DUSP3, MYL4, NDFIP2, TRIM42, NIPAL2, MAST3, ALAS2, NDUFAF4, ST6GALNAC6, UPK3B, TESMIN, TRIM40, PRICKLE1, ABHD17A, ACTR1B, ABCD2, DCBLD2, SERINC1, ZNHIT2,
ADAM18, ZNF416, GPA33, PSMB10, DPY19L1, RFTN2, PCDHB4, ZYG11A, LEP, OMP, CHMP7, DHX16, INTS15, BRSK2, HACD4, NETO2, WNT10A, HGF, PIGW, NCF2, TSPAN5, CBX6, GMNC, EHF, AOPEP,
RPAP3, OMD, CCL13, ADAM2, GBP5, LIMCH1, FHOD3, HAS1, C2orf69, LIN7B, DARS2, PPM1L, HS3ST2, CEP20, LPCAT4, FAM3C, PLCL2, PGAM5, GFRA2, CSTA, MSH5, GASK1B, PRKAR1B, ARHGAP45, TRMT61A,
MIB1, COQ9, FMR1, NCBP2, MYRIP, CLCA4, ZNF382, PNLIPRP2, UBAP1, KLK9, SYP, MAPK10, SCFD2, WASHC5, MYO3A, MSC, SMAP1, MAN1C1, CACNB4, GPI, PRADC1, PDAP1, TNFSF18, LDLRAD4, DNASE1L2,
BIRC7, QTMAN, COMMD2, BOLA1, ITGB3, C1QTNF9B, PRKAG1, H1-6, MELK, WDR5, ATXN3, CDK8, MYO18A, MSRB1, NRL, TUBA1B, SETD3, NCEH1, LDLRAD3, CAMK1G, CDK6, AFAP1L1, MTFR1L, CYFIP2, TTLL11,
LRP1, IRF5, ZFP90, RAPGEF1, CCNE1, AGK, RTN3, ACAP3, KCNQ5, ZNF226, DYNC2I1, CEP15, TRIM27, SKIC2, PIP5K1C, APOL6, ITPA, VMP1, VPS29, CTNNA2, FAM20A, FBXL3, VEGFC, DSTYK, DKK2,
AGBL4, IFIT2, SULF2, EID1, CXXC5, C1R, TTC9B, SIX6, MOV10L1, GPCPD1, PIR, ARL8B, IFI16, LRRN4, UFL1, GIT1, GBP3, PGS1, NALCN, IER5, SPINK1, RAP1GDS1, ATG4C, SORCS1, CGA,
G2E3, RTN1, PPFIA3, CCDC25, TMEM42, MANEA, PCDHA2, TMEM88, KCNT2, CSNK1A1, BHLHE40, TMEM14A, ARL13A, CCIN, SATB2, SLC25A34, LASP1, SPIRE1, CD164L2, LARP4B, RSPO1, KRT12, RNF24, UXS1, SLC30A10,
NNMT, POP5, CFAP95, SERINC4, ERCC1, PTPN7, CDH12, RLN3, SOAT2, TICAM2, FAT3, USF2, MRPS18C, MRI1, WHR1, POLRMT, TMEM178A, RBM41, IPO7, PTPN20, HR, SRMS, LY86, SFRP5, CHCT1,
GINS3, CCDC166, VPS72, KLF10, SGMS2, ARC, PPP1R37, SGTB, NANOS2, KCNH7, CD14, RAB1A, CEACAM19, CLSTN2, ZFP82, STRBP, GNL1, OPCML, LAYN, PAK5, EPHX4, LNX1, EMC4, MAP2K4, EI24,
DDX20, BNIP3, AMIGO1, DPH1, ITGA9, HCFC2, PDZD7, SPTLC3, CYRIB, CFAP91, NT5C, CATSPERZ, LOC100505767, APBA3, TEX47, CIB3, MROH9, KALRN, IL11RA, TMEM196, TWIST1, H2BC18, B3GALT1, CASZ1, CENPK,
MRPL24, UBE2B, TBP, MRPL48, SPIB, PAPLN, SPATA31F1, UNC50, CCL21, KCNK2, ZNF260, ANGEL1, CCDC33, EPHB6, IGFBP4, RIMS1, OR10C1, NEK6, IQGAP2, GOLGA2, FAM131B, CCNC, SEMA3G, PYROXD2, PSME4,
C9orf50, HPSE, DKKL1, ACRV1, USP31, RUMY1, CLEC7A, PPP1R35, IKZF3, TAF1A, SLC2A6, SLC2A13, CDH10, ZIC4, OR11L1, RAD52, TTC7A, NDRG3, SRA1, SLC39A2, LRRC57, ANKRD53, MYLK3, SPPL2C, PCLO,
DPM1, RB1, C2CD4A, MTRF1L, FLRT1, AOC3, HPS6, ADAD1, KIFAP3, MMP17, ZNF76, POLL, JDP2, ACOT1, CCK, FHIP2B, ARHGAP25, WDR4, KRT80, FBXW9, THNSL1, CYB5R4, ARIH2, HOXD12, ZRANB3,
EID2, VPS8, HAS2, DUT, NET1, MAP3K8, BTBD8, SDHAF3, DIRAS2, FGFR1OP2, EMC7, BORCS6, PDCD10, RSF1, R3HDM2, RETREG3, SNCB, CSTF1, COMMD4, DOCK3, ASAP1, FILIP1L, CLTC, C11orf68, SLC12A6,
LMTK2, GXYLT2, SHISA4, PAMR1, CIB1, SYT12, MYO5A, NLGN1, GNPTAB, RIMBP2, SEL1L, USP34, PHYHIPL, SNF8, ROBO2, EPOP, DRP2, TBR1, NAPA, ARAP2, SNX25, RHOBTB2, SLC22A16, BTBD10, ZBTB45,
ZNF335, TFCP2L1, KDM2A, TPR, NRN1, PIN4, ACO1, POLA1, TRIM35, IL1RAPL2, ZNF467, YEATS4, PPME1, TMEM200A, SEC13, MNX1, SCFD1, STAP1, CHRNG, TSPAN11, PDSS1, ELL2, UTP25, KANK3, FCAMR,
CDKL5, DIAPH3, POLI, TYW1, PDK1, PRKAA2, CFAP96, DENND5B, DPP8, UBN1, HDDC3, ABHD15, NT5C2, PTK2, GABRR2, SNTG1, MRO, SLC60A1, DPPA5, NPTX1, LRRIQ1, TOGARAM2, POMGNT1, NIBAN2, KRIT1,
GPR119, TMBIM4, MMADHC, PPIF, NPNT, YPEL3, WEE1

Low expression (589):
VPS35L, MLC1, OR11A1, GLB1L3, EPO, PCDHB1, TIMP3, MAP3K20, TFPI, AQP4, BET1, TEX55, CD69, IFT172, STAT3, CCDC106, GHR, IL17RB, NOTCH2, PAWR, CLU, ECI1, HPSE2, STKLD1, SPARC,
TAPBP, VPREB3, DNAJC5G, ADCY7, BEX3, PLXNB2, PELO, NKAIN2, EML3, LMX1B, DPPA4, FGB, UMOD, ALDH9A1, JUNB, ISG15, CCNE2, CLRN3, HORMAD1, D2HGDH, PTH, GPC6, KLHL34, ALPG, PDE1C,
RFX3, ITGB5, OR4C3, CHAD, EMG1, CAMK2D, TMIGD1, FGF21, ARL10, MOSPD1, SLC9B1, TXNIP, ATG9B, PLCD1, NR2E3, NAB2, SLC39A12, SPEM2, EXOSC1, MACROD1, SIT1, GJA1, C5, ACTR5, ZNF598,
APOOL, ITGB6, LRRC61, UNG, ADAM28, CBLIF, SPRR3, CCRL2, TGFB3, TAS2R40, TNIP3, TMEM176A, ATP11A, GSX2, TRAF5, SLC22A24, PJVK, RFTN1, EZR, CDKAL1, TINAGL1, FREM2, MMD2, TMEM236, AAR2,
MAPK3, HLA-DQA1, FBXO24, SULT1C3, CUL4B, LIMD1, TMEM171, COL5A2, TMEM247, GPC3, SLC26A5, MAPKAP1, PROKR2, SLC13A3, MDK, GRAP2, FHL1, ATF3, MICU2, HMGCS2, BTG1, PPP2R2B, CD74, NOC3L, SLC22A12,
NDNF, KCND3, FAAP20, GUCY2D, BCAR1, POU2F1, CYP20A1, SLC25A24, CAMP, SPACA1, CACHD1, LGSN, DNAJC19, MAP3K1, PLA2G1B, POU4F1, TBC1D8B, DLX2, AXIN1, ADHFE1, XRCC3, TRIM39, IL27RA, VAT1L, ANKRD6,
BLOC1S4, KRCC1, FAP, NID2, CBLN3, HIBCH, MAGED2, PRDX6, PSMB11, F10, BAIAP2L1, EDN3, C1QL2, MS4A3, LETMD1, TMEM45B, FGD5, GNGT1, RTL4, LMO2, CDH3, PLXDC2, LGALS9B, DMWD, TULP4,
POLK, GMPS, LTBP1, CES5A, TUBE1, DNAH7, SMPD2, APOE, CEP120, CACNG5, CCL11, SPO11, RGS1, COL2A1, CALB2, GABARAP, SLC18A2, DMTF1, ZBTB20, CPN1, FAM89B, CACFD1, GSAP, ATP1A2, ZDHHC4,
PPIH, CXCL12, LHFPL3, SLC9A3, CACNB2, AMDHD2, MATN3, CST3, LVRN, AMIGO2, ATG7, MEP1B, FOLR2, ZBTB7B, RAD51AP1, TRIOBP, NRIP2, WDR6, PTPN13, CCNB1, CCDC77, KDF1, CHFR, BPIFA1, GPR37L1,
RINL, AXL, GFAP, TAT, NR4A2, CHDH, LHX5, NFE2L2, SDC4, IKZF1, DAAM2, GREM1, MPDU1, SELL, SYTL3, OR1J1, TBCD, VIL1, SBK3, SLC5A1, HDC, PEG10, GHSR, MAGEB1, ZBTB41,
GPN3, SLC5A2, HEATR6, GPAT4, ZNF518A, DENND6A, METTL14, DMRTA1, RPS12, MOGAT1, LRRC27, FGFR3, DECR1, PDE6D, STAT1, DNAJC24, C1orf198, IL21, BPIFA3, IRAK1, CYP2E1, MRGPRE, GATA2, FBXL4, HAL,
TAS2R7, EDDM3B, AHCYL2, SOX13, SLC6A9, ACSM2A, MAP3K4, MAB21L2, ZIC5, ALDH1A2, MCM2, PLSCR4, BRD8, NRG4, NGB, DKK4, CD200R1, ZKSCAN5, KCTD4, FADS1, METTL21A, ZNF879, SHROOM4, HOPX, NECAB2,
TLR1, ISL1, VSTM4, ZNF208, TRIM24, SLC16A9, SH2D1B, CMTM8, VAV1, IMPG1, TFCP2, SMOC1, MGP, MT-ND3, SPINT2, AKR1D1, CLDN7, SLC5A3, CD48, ZHX1, MYLK, CDS2, CD109, OAZ2, CHEK2,
APPL2, GNG7, SYN3, LRCOL1, GUCY2F, RGS3, UBL4A, DACH2, GPR149, ANXA2, DNER, SLC6A11, BTD, MAPK15, GNAT1, CDKL4, BAIAP3, RET, C16orf54, STX16, HIGD1A, S100A9, IL5, AGTRAP, EMC9,
CHD7, SH3BGRL, FOSL2, ARID3A, FZD8, CYP1B1, CHTF18, VGLL1, BGN, GFRA1, RBPMS2, FSD2, HTR2C, TRIM25, KCNK13, CD1D, RSU1, DNAJC11, CASKIN2, GALNT17, GLUL, VKORC1, PPP4C, SMARCA2, CLHC1,
NR1H3, RPAP2, GZMK, MMAA, STRA13, NUBPL, PNMA8B, TNN, PRUNE2, PRKAB1, GLRA3, ACSM4, PRXL2A, ELMO1, SMCO2, OS9, SHISAL1, TMPRSS11D, ZMPSTE24, STYXL1, MMP15, ERMAP, TAF13, NSUN6, IPO13,
ZNF618, TMEM106C, SNX20, UCK1, DBI, GPR171, TENT4B, MAGT1, EPPIN-WFDC6, CHMP2A, UBALD1, TSC22D1, TGIF2, SLC51A, UBE2G2, CDKN2C, ZNF263, STX18, PHKB, NRP2, RFX4, TM9SF4, NFYC, ANKRD2, WWTR1,
ANGPTL3, LMAN2L, GNA13, CRISPLD2, PAFAH1B3, SH3BP1, IL7R, GPRC5B, SLFNL1, SALL3, PHGDH, FADS2, GKAP1, SPEF1, CTLA4, PATZ1, SLC16A14, TMEM234, HAP1, ASB6, MAGEA11, INSL5, JARID2, EHHADH, IFNK,
FGFR1, MAGEB16, HPCAL1, BIK, SERPIND1, APP, FRG1, ODF4, SCARB1, LRRC34, ADH7, ABHD11, PLD2, ZFHX4, PDLIM2, PATL2, GOLGA5, DSP, ZNF474, ZNF521, BCAN, MKI67, LYZ, RBP1, KLK3,
ECE2, CGNL1, E2F4, ATP11C, LRIG1, RPS6KA6, RIPOR3, PLK1, SNTB1, CTNNA3, FZD5, PLSCR1, COL9A3, CRLF2, DCSTAMP, GADD45G, CCDC39, NUTF2, SLITRK6, CD63, SHISA9, CMBL, ANO6, N4BP2, ARID4B,
TAS2R42, MICALL2, CLPTM1L, MYCBPAP, P3H4, QKI, GRB7, ADRB2, NTS, MUSTN1, TIMCC, CFH, RBM4, PRMT2, ADCY5, SUV39H2, PNRC1, ARHGAP10, HSD17B13, VANGL2, C22orf23, WNT2B, TLR8, LMO1, PCBP3,
CEP295NL, MYOC, DUSP2, HCK, TAFA5, SLC6A4, PHACTR2, NFIL3, PCDHB14, DNAH8, BIN1, GLTP, SARNP, ZCCHC12, DPP6, CLIC6, RPN2, ANKRD11, ODAD4, CTSS, ELF3, UBL5, KCTD15, CNR2, TRIM56,
LRRC3C, MMP9, PEA15, TESPA1, ANKRD10, RCBTB2, SON, CFAP43, PLA2G10, ADGRG1, AUNIP, PLA2G7, RTKN2, IL17RC, BCL7B, SLC28A1, ATP7A, RIMKLB, GPSM1, GSTM4, CD81, KRT26, SELENOV, SNED1, TCEA3,
GPR85, SERPING1, TMCO5A, CEP41, PADI2, PLA2G12A, USP50, C11orf86, CHIA, PNMA3, PALB2, OGFOD3, CD248, C1orf53
